Liver_Skawran08_43genes_ComparisonGeneSetEnrichment
Homo sapiens, GeneSigDB

Table 5. Comparison of gene set enrichment analysis and significance analysis of microarray results; Thirty-nine out of forty-three genes dysregulated by significance analysis of microarray were also aberrant in gene set enrichment analysis. 

Tissue: Liver
Study organism: Human
Platform: Custom cDNA Array
Source paper: PMID 18277965, Table51

Genes (36):
ADM ARID4B ASH1L BMAL1 C1RL C1S C3AR1 CCT3 CD163 CD4 CDKN1B DTX4 GNPAT IFITM1 IQGAP3 IRF7 KLRK1 LBR LDHA MRPL55 MS4A4A MS4A6A MS4A6E MS4A7 NAXE
NEK2 PYGO2 SAA1 SAA4 SCAMP3 SERPING1 SMPD1 SMYD2 TBCE TRIM22 UBE2L6
